UGGT2 (Homo sapiens): relations recorded in curated interaction databases

UGGT2 interacts with ADAMTS12 (BioGRID) [PMID 33961781]; ADAMTS4 (BioGRID) [PMID 33961781]; AGMAT (IntAct/BioGRID) [PMID 27173435]; APP (BioGRID) [PMID 21832049]; APPBP2 (IntAct/BioGRID) [PMID 25416956]; BABAM1 (IntAct/BioGRID) [PMID 19615732]; BABAM2 (IntAct/BioGRID) [PMID 19615732]; BCHE (BioGRID) [PMID 33961781]; BIRC6 (IntAct/BioGRID) [PMID 28514442, 33961781]; BTNL2 (BioGRID) [PMID 33961781]; C1orf54 (BioGRID) [PMID 33961781]; CALR3 (BioGRID) [PMID 31056421, 34079125]; CALU (BioGRID) [PMID 34079125]; CANX (BioGRID) [PMID 35271311]; CEACAM8 (BioGRID) [PMID 33961781]; CNPY3 (BioGRID) [PMID 36966971]; CPE (BioGRID) [PMID 33961781]; CTSB (BioGRID) [PMID 34709727]; CTSS (BioGRID) [PMID 34709727]; CUL3 (BioGRID) [PMID 35563538]; DHFR2 (BioGRID) [PMID 33961781]; DNAJB11 (BioGRID) [PMID 33957083]; DNAJB12 (BioGRID) [PMID 33957083]; DNAJB9 (BioGRID) [PMID 33957083, 33961781]; DNAJC10 (BioGRID) [PMID 33957083].
UGGT2 interacts with DNAJC3 (BioGRID) [PMID 33957083]; DNASE1L1 (BioGRID) [PMID 33961781]; DPP4 (BioGRID) [PMID 34709727]; EDEM1 (BioGRID) [PMID 32423001]; EDEM2 (BioGRID) [PMID 33961781]; EGFR (BioGRID) [PMID 35384245]; ERN2 (IntAct/BioGRID) [PMID 32707033]; FBXO6 (BioGRID) [PMID 22268729]; GGH (BioGRID) [PMID 33961781]; GPIHBP1 (BioGRID) [PMID 33961781]; HELLS (BioGRID) [PMID 33961781]; HLA-A (IntAct) [PMID 17353931]; HSPA5 (BioGRID) [PMID 33957083, 33961781]; IDS (BioGRID) [PMID 33961781]; IGF1R (IntAct/BioGRID) [PMID 35384245]; IL25 (BioGRID) [PMID 33961781]; INSR (IntAct/BioGRID) [PMID 35384245]; ITIH2 (IntAct/BioGRID) [PMID 28514442]; LMBR1L (BioGRID) [PMID 31073040]; LRRC59 (BioGRID) [PMID 34079125]; LY6H (BioGRID) [PMID 33961781]; LYPD6B (BioGRID) [PMID 33961781]; LYZL2 (BioGRID) [PMID 33961781]; MAP2K7 (BioGRID) [PMID 33961781]; METTL23 (BioGRID) [PMID 23349634].
UGGT2 interacts with MFAP4 (BioGRID) [PMID 33961781]; NAAA (BioGRID) [PMID 33961781]; NUDT12 (BioGRID) [PMID 33961781]; OS9 (BioGRID) [PMID 23097496]; PARN (BioGRID) [PMID 33961781]; PDGFRA (BioGRID) [PMID 33961781]; PDIA4 (BioGRID) [PMID 34079125]; PI15 (BioGRID) [PMID 33961781]; POGLUT1 (BioGRID) [PMID 33961781]; PRG2 (BioGRID) [PMID 33961781]; SEC61B (BioGRID) [PMID 34079125]; SELENOF (HPRD) [PMID 11278576]; SORT1 (IntAct/BioGRID) [PMID 26496610]; SYNE3 (BioGRID) [PMID 34079125]; TARBP2 (BioGRID) [PMID 33961781]; TCTN1 (IntAct/BioGRID) [PMID 26638075]; TGOLN2 (BioGRID) [PMID 35696571]; THUMPD3 (BioGRID) [PMID 33961781]; TMEM106B (BioGRID) [PMID 33545068]; TRAV20 (BioGRID) [PMID 33961781]; TRIM67 (BioGRID) [PMID 36215168]; TUBA4A (BioGRID) [PMID 33961781]; UGGT1 (IntAct/BioGRID) [PMID 30021884]; VAPA (BioGRID) [PMID 34079125]; WDR7 (BioGRID) [PMID 33961781].